microRNA set: GO0004540 ribonuclease activity
Species: Homo sapiens
Database: miEAA, miRWalk GO mature

microRNAs (11):
hsa-miR-125b-5p, hsa-miR-128-3p, hsa-miR-186-5p, hsa-miR-192-5p, hsa-miR-215-5p, hsa-miR-25-3p, hsa-miR-26b-5p, hsa-miR-331-3p, hsa-miR-335-5p, hsa-miR-409-3p, hsa-miR-484
